# EKC/KEOPS complex

Organism: Candida albicans SC5314
Source: Gene Ontology annotations
Aspect: cellular component
Evidence codes: IBA biological aspect of ancestor

A protein complex involved in t6A tRNA modification. For example, in Saccharomyces cerevisiae the complex contains Bud32p, Kae1p, Gon7p, Cgi121p, and Pcc1p.

Genes annotated directly: part of, IBA (4):
- CAALFM_C500620WA (uncharacterized protein)
- CAALFM_C404920WA (chromatin DNA-binding HSP70/DnaK family ATPase)
- BUD32
- CAALFM_C406290WA (chromatin DNA-binding EKC/KEOPS complex subunit)

Identifier: GO:0000408
Synonyms: endopeptidase-like kinase chromatin-associated protein complex; KEOPS/EKC complex; kinase, putative endopeptidase and other proteins of small size protein complex
Parent terms: is a transferase complex
